adult urinary bladder
Homo sapiens, Enrichr library Tissue Protein Expression from Human Proteome Map

Set type: proteins with high abundance in a cell line or tissue by mass spectrometry
Resource: http://www.humanproteomemap.org/index.php

Genes (301):
C10orf62, TPST1, LOC100652807, FOXJ1, NACAD, IFI44L, PADI1, UGT1A10, TSPOAP1, EFR3B, PLSCR4, PPEF2, SPINK5, CMTM1, CREB3L1, XPNPEP2, CUEDC1, PSD2, SLC2A4, RHEX, UGT1A4, SERPINB13, B4GALT2, SRD5A3, PRDM14,
FANCE, OLFML2B, SYT13, KCNMB1, BBS2, GOLGA8B, HOXC6, PRH2, ACSM2B, RIMBP3B, RDH16, USP54, ARHGAP28, UGT1A8, HYDIN, CCDC169-SOHLH2, CYP2C18, OR1D2, CYP4F22, SMOC2, CHRM2, ACSM2A, AK8, MUC17, JMY,
BEGAIN, TOB1, TNRC6A, BHMT, TMEM26, CLEC4M, CDSN, GOLGA8J, RNASE7, ELOVL6, CYP11B2, FAM180B, CALCRL, ZNF383, RHPN1, ZNF146, GABRA2, RAPGEF3, ITFG2, PCDHGC5, INVS, NWD1, LY6D, ABCC9, ARMCX2,
EBLN2, PCDH7, NR1D2, SLC35E2B, MEIS1, UPK1A, CDH6, ABCA6, PRAMEF17, IL1RN, DNAJC28, NAP1L5, PLAGL2, MTRF1, UGT1A5, ST7L, MLLT3, STK17A, NOTCH2, GPR75, SH2D3A, S100A7, TSNAXIP1, KCNK2, EFCAB6,
SLC2A8, ZSCAN31, PPM1L, CYP2C8, CAMKK1, ZNF704, FOXN2, PGBDF, ANKFN1, IL1R2, C11orf96, NOL12, TYW1, MYL7, KCNA5, C1orf185, ZNF705D, PPP1R3F, OR12D2, ALPK3, FBXW5, PCNX1, ZC2HC1C, TBX20, IL38,
CCDC80, UPK1B, LRRC3C, SLC38A4, SLC71A1, RAG2, TTLL2, ALG1L2, TSSK2, E2F1, CDC25B, ELFN1, ZNF671, NKPD1, SLC19A3, CCDC169, ALPK2, TMOD4, VSIG8, SULT2A1, RETSAT, GOLGA8H, TIE1, AMY2B, CYP2A6,
BHMT2, VWA7, PCDH20, PHACTR3, ZNF33B, PBX3, UPK3BL1, UPK2, IL11, PRICKLE3, CYP2E1, KLHL27, CYP2A7, TMEM132B, CBLL2, WWC1, SMYD2, NBPF6, LRRC39, C1QTNF3, ZBTB7C, PRSS23, PDIK1L, CEACAM20, STK32C,
ATP13A2, RIMBP3C, ACER3, ZNF33A, AADAT, ANKRD50, SLC35E2A, AMY1A, ZFP82, UGT1A3, PRAMEF16, CYP2A13, HOXD9, TEX13A, SEMA4B, ANGPTL3, PRKN, ZC3H3, GPRC5A, DDN, SLC16A8, ZNF705B, STIL, GADD45G, RIMBP3,
SLC5A2, LEFTY2, STXBP4, DERL3, DDHD1, OR13C8, PYROXD2, ASIC3, ANXA9, TIGD6, UGT1A9, PCDHAC1, JPH4, KIF18A, NECAB2, FAM20C, UGT1A6, CREB3L2, CLMP, HHIPL1, BCAN, TEX30, UBE3B, USP33, ZNF653,
SLC8A2, DCC, RANBP3L, PRB4, AMY1C, RAB7B, GOLGA8K, FANCB, VPS13B, DNASE1L3, RBFOX3, SDC3, TYW1B, SLC71A2, FXYD6-FXYD2, ZNF812P, BEND6, FOXN4, IFFO2, FOXG1, CUEDC2, SLCO2B1, AHR, JPH3, METAP1D,
AMY2A, SRPX2, SLC52A1, PTPRZ1, TNFRSF19, UGT1A7, TMEM161B, GOLGA8A, AMY1B, SLC34A3, STXBP6, DPY19L2, ANKRD60, PCED1B, KCTD7, CPXM1, PPM1M, TMC1, ALPK1, POPDC2, EGR3, PRB3, ZFP3, DDIT4, SNX14,
CA12, NTN1, CHRM3, G2E3, TRIM54, COL23A1, FOXN1, POPDC1, BMAL2, ADGRG7, C4orf50, TXK, LOC100130705, GDPD3, CYP21A2, SCRT1, PRH1, UPK3A, NBPF4, CTHRC1, ZNF260, KLHDC9, MEX3A, KHDC1, UGT1A1,
ABCA1
